Organism: Homo sapiens
Source: ChEA3 tissue library, heart
Content: genes co-expressed with the factor in samples of this tissue

Co-expressed genes (300):
DCPS, LAS1L, NOC4L, SNRPD2, THOC6, TMEM39B, CDK5RAP1, KLHDC4, YJU2, EXOSC5, PSMB7, CNOT3, DMAP1, POLDIP3, ACTR5, PPAN, GMDS, SNAPC4, LHPP, DCAF15, TFPT, ERAL1, ARMC7, CSTF2, SLC25A22,
TRAIP, HROB, NRBP1, KATNB1, PRMT1, ZNF777, TBC1D22B, POC1A, CPSF4, SMYD5, UNG, ZNF202, POLL, NOLC1, GSTP1, TOP3B, TTC31, PSMC4, CHCHD6, DDX51, IFT27, CCDC120, POLR1C, DPH7, RHBDD3,
COPS7B, CHST10, WDR4, TOE1, CHERP, STRA13, COASY, NAT9, CCAR2, XAB2, ARMC6, TOP1MT, PQBP1, SMPD4, GRIPAP1, PSME3, RAPGEFL1, STK32C, RFXANK, FARSA, RECQL5, MTA3, INTS14, TMCO6, BCL2L12,
CXXC1, TJAP1, USP39, DAZAP1, PSMC3IP, SAAL1, PRKD2, C1QBP, SF3B2, WDR5, TBP, GRB2, CLK2, XRCC3, NDOR1, PES1, OTUD5, UBTF, NLE1, GET3, FGD1, HAUS8, REEP4, PCGF2, TBC1D13,
STK11IP, MLST8, RNF167, NOP16, VAC14, DLGAP3, CTNNBL1, PIF1, PRPF6, AARS1, AATF, CLASRP, NHEJ1, QARS, DHX37, THOP1, EIPR1, COMMD7, TCEA2, WDR25, ZNF517, ACY1, RRP36, PIH1D1, NOP2,
PRPF4, ATP5MF-PTCD1, PAK1IP1, PPP4C, KCTD5, TRMT1, FBF1, LSM14B, PDE9A, ZDHHC12, COPS6, MMS19, NAT10, INTS9, POLA2, EBNA1BP2, SHKBP1, GART, ALDH16A1, MANBAL, SSRP1, RPS6KA1, STOML2, CNTROB, C8orf33,
CCDC61, NTHL1, PPOX, PARN, CAPZB, PIGO, TWNK, PTPN23, CCDC137, ATIC, TRIP6, NHP2, TAB1, TRERF1, DHX34, NCAPH2, PPT1, RUVBL1, MARS1, SURF2, UROD, NELFB, MED24, ATG16L1, SPOUT1,
TSNARE1, HDAC10, C8orf58, BICRA, PDRG1, STRADA, GPX4, PBDC1, SGSM3, RFX1, VASP, ZNF653, RNPS1, PTPRA, RUVBL2, ERCC2, NUDT1, STARD3, ZNF707, PCIF1, DDRGK1, CLNS1A, KHK, AAMP, GPS1,
TMEM54, CCDC124, TBL3, BOD1, MTHFSD, FBL, SNRPA, APEH, MARK2, ZMYND19, AKAP8, BCCIP, TMEM222, TRMT2A, GIGYF1, NAA80, SARS2, ACD, LIG1, SNRPB, RPS16, TMEM234, ARPC5L, SAE1, SIN3B,
EXOSC7, EIF3I, TRPC4AP, SAT2, HEXIM2, INPP5E, PATZ1, UBA1, ZNF346, PUSL1, ZNF576, RTEL1, EDC3, SLC9A5, SGF29, PRKRIP1, MAGOH, ZNF446, GCHFR, TOP6BL, VAV2, BAP1, ORC1, ATAD3A, SPIN2B,
FKBP8, ZFPL1, MIER2, BYSL, RMDN3, LCMT1, PIAS3, ZSWIM4, C11orf98, PPIL2, UBE2M, MKS1, KAT5, AEN, TMEM219, TCF3, COP1, CNPY3, LRRC45, CACNA2D2, AIRIM, ZFYVE21, KHDRBS1, TLE1, PHF13,
PSMB4, DPM2, CAD, TXLNG, OTUB1, ZNF775, TMED1, KPTN, BAK1, TRAF2, DUS3L, NECTIN2, TAF6, TRIM28, NMB, RCC2, NOP10, COPE, AKR1A1, FUS, GTPBP3, HAGHL, KIF17, PRELID1, NPHP4

Transcription factor: ZNF212 (zinc finger protein 212)
